# IRF5 (interferon regulatory factor 5)

Organism: Homo sapiens
Source: TransmiR v3, ChIP-seq

Level 1: binding at a predicted promoter (20):
- hsa-mir-10396a
- hsa-mir-12119
- hsa-mir-12136
- hsa-mir-1302-10
- hsa-mir-1302-3
- hsa-mir-153-1
- hsa-mir-2467
- hsa-mir-26a-1
- hsa-mir-340
- hsa-mir-3648-2
- hsa-mir-3675
- hsa-mir-4440
- hsa-mir-4441
- hsa-mir-4485
- hsa-mir-4793
- hsa-mir-486-1
- hsa-mir-626
- hsa-mir-6835
- hsa-mir-6859-2
- hsa-mir-7-3

Level 2: binding at a promoter supported by high-throughput data (25):
hsa-mir-4786 hsa-mir-4774 hsa-mir-4523 hsa-mir-5001 hsa-mir-2909 hsa-mir-6797 hsa-mir-548at hsa-mir-5089 hsa-mir-4642 hsa-mir-320b-2 hsa-mir-6512 hsa-mir-6859-3 hsa-mir-186 hsa-mir-933 hsa-mir-3680-1 hsa-mir-1253 hsa-mir-4263 hsa-mir-5010 hsa-mir-1255b-2 hsa-mir-1292 hsa-mir-3691 hsa-mir-3192 hsa-mir-5000 hsa-mir-1909 hsa-mir-762
